SLC18A3 (Homo sapiens): relations recorded in MSigDB transcription factor motif sets

SLC18A3 has its expression controlled by GTF3A; MAZ; NR3C1; POU3F2; REPIN1; SP1; TAL1; TCF3; UBP1.